Organism: Homo sapiens
Source: Enrichr library lncHUB lncRNA Co-Expression
Set type: genes whose expression correlates most with the named gene across public RNA-seq samples
Resource: https://amp.pharm.mssm.edu/lnchub/

Genes (100):
- FAHD1 (FAH domain containing oxaloacetate decarboxylase 1)
- TMEM176B (transmembrane protein 176B)
- FAM149A (family with sequence similarity 149 member A)
- ACAD10 (acyl-CoA dehydrogenase family member 10)
- TRABD2B (TraB domain containing 2B)
- COQ9 (coenzyme Q9)
- GDA (guanine deaminase)
- HNF1B (HNF1 homeobox B)
- SLC22A11 (solute carrier family 22 member 11)
- IMPA2 (inositol monophosphatase 2)
- SLC2A9 (solute carrier family 2 member 9)
- SMTNL2 (smoothelin like 2)
- SLC22A2 (solute carrier family 22 member 2)
- SLC3A1 (solute carrier family 3 member 1)
- NIT2 (nitrilase family member 2)
- BICC1 (BicC family RNA binding protein 1)
- HOXA3 (homeobox A3)
- PKD2 (polycystin 2, transient receptor potential cation channel)
- GLIS2 (GLIS family zinc finger 2)
- SNX29 (sorting nexin 29)
- HCFC1R1 (host cell factor C1 regulator 1)
- SHMT1 (serine hydroxymethyltransferase 1)
- GGT1 (gamma-glutamyltransferase 1)
- MYOM3 (myomesin 3)
- ENKD1 (enkurin domain containing 1)
- PDF (peptide deformylase, mitochondrial)
- TMEM139 (transmembrane protein 139)
- CLTRN (collectrin, amino acid transport regulator)
- SPMIP1 (sperm microtubule inner protein 1)
- PREPL (prolyl endopeptidase like)
- RSPH14 (radial spoke head 14 homolog)
- BLOC1S5 (biogenesis of lysosomal organelles complex 1 subunit 5)
- TNFSF12-TNFSF13 (TNFSF12-TNFSF13 readthrough)
- FCSK (fucose kinase)
- NHERF4 (NHERF family PDZ scaffold protein 4)
- BICDL1 (BICD family like cargo adaptor 1)
- TNFRSF12A (TNF receptor superfamily member 12A)
- METTL27 (methyltransferase like 27)
- KCP (kielin cysteine rich BMP regulator)
- MVP (major vault protein)
- CHDH (choline dehydrogenase)
- CNDP2 (carnosine dipeptidase 2)
- GLYAT (glycine-N-acyltransferase)
- TPK1 (thiamin pyrophosphokinase 1)
- CRYZ (crystallin zeta)
- PKHD1 (PKHD1 ciliary IPT domain containing fibrocystin/polyductin)
- CNTN6 (contactin 6)
- SULT1C4 (sulfotransferase family 1C member 4)
- TMEM176A (transmembrane protein 176A)
- CREB5 (cAMP responsive element binding protein 5)
- CDH6 (cadherin 6)
- ACMSD (aminocarboxymuconate semialdehyde decarboxylase)
- HOGA1 (4-hydroxy-2-oxoglutarate aldolase 1)
- CDK10 (cyclin dependent kinase 10)
- RETREG1 (reticulophagy regulator 1)
- DENND1C (DENN domain containing 1C)
- LYG1 (lysozyme g1)
- WDR91 (WD repeat domain 91)
- ANKS3 (ankyrin repeat and sterile alpha motif domain containing 3)
- GALNT11 (polypeptide N-acetylgalactosaminyltransferase 11)
- TMEM140 (transmembrane protein 140)
- BIVM (basic, immunoglobulin-like variable motif containing)
- ACSM2A (acyl-CoA synthetase medium chain family member 2A)
- CCDC198 (coiled-coil domain containing 198)
- OCIAD2 (OCIA domain containing 2)
- GGTLC2 (gamma-glutamyltransferase light chain 2)
- ITM2B (integral membrane protein 2B)
- CLCN5 (Cl-/H+ antiporter 5)
- IL32 (interleukin 32)
- AIFM1 (apoptosis inducing factor mitochondria associated 1)
- NEU1 (neuraminidase 1)
- DYNC2LI1 (dynein cytoplasmic 2 light intermediate chain 1)
- SPTLC3 (serine palmitoyltransferase long chain base subunit 3)
- RBPMS (RNA binding protein, mRNA processing factor)
- SLC22A24 (solute carrier family 22 member 24)
- AMN (amnion associated transmembrane protein)
- SLCO4C1 (solute carrier organic anion transporter family member 4C1)
- SLC17A1 (solute carrier family 17 member 1)
- CATIP (ciliogenesis associated TTC17 interacting protein)
- PDZK1IP1 (PDZK1 interacting protein 1)
- SLC25A11 (solute carrier family 25 member 11)
- TCTN1 (tectonic family member 1)
- PDZK1 (PDZ domain containing 1)
- SMIM32 (small integral membrane protein 32)
- COG8 (component of oligomeric golgi complex 8)
- FMO1 (flavin containing dimethylaniline monoxygenase 1)
- CRYAB (crystallin alpha B)
- TSPAN33 (tetraspanin 33)
- TINAG (tubulointerstitial nephritis antigen)
- LIAT1 (ligand of ATE1)
- GALNT14 (polypeptide N-acetylgalactosaminyltransferase 14)
- CYREN (cell cycle regulator of NHEJ)
- SLC16A4 (solute carrier family 16 member 4)
- PAPLN (papilin, proteoglycan like sulfated glycoprotein)
- CTSC (cathepsin C)
- TNFSF13 (TNF superfamily member 13)
- ITGB8 (integrin subunit beta 8)
- TRIM38 (tripartite motif containing 38)
- PTH1R (parathyroid hormone 1 receptor)
- MSRB1 (methionine sulfoxide reductase B1)

Set: LINC01781
